Stomach_Yamashita06_16genes
Homo sapiens, GeneSigDB

Table 1. Promoter methylation in DGC cell lines Abbreviations: M  methylated; U  unmethylated; D  homozygous deletion or difficult to amplify DNA; SQ  sequencing after bisulfite treatment; MSP  methylation specific PCR. * (+)  dense CpG close to transcription start site; (+?)  dense CpG island far from transcription start site (>2 kb).

Tissue: Stomach
Study organism: Human
Platform: affy_U133A
Source paper: PMID 16585221, Table11

Genes (16):
LHX6, APOE, ELOVL5, ZBTB10, NEBL, OGFRL1, CDKN2A, SYCP2, FGFR1, RDX, GLDC, CADM1, EDC3, SLC2A3, SNTA1, UCHL1
